Disease: blood group, ss
Species: Homo sapiens
Database: GenCC gene-disease validity submissions
Identifier: MONDO:0020620

Genes (1):
- GYPB (glycophorin B (MNS blood group)): limited (autosomal dominant, PanelApp Australia)
